# protein deacetylation (GO:0006476)

Organism: Caenorhabditis elegans
Source: WormEnrichr library GO Biological Process GeneRIF Predicted zscore
Set type: genes predicted for the term from their co-expression with genes already linked to it

Genes (200):
aat-3, alg-2, amx-1, apm-3, arrd-4, atg-2, atg-4.1, B0228.6, B0281.5, B0353.1, bath-10, bet-2, C01G6.3, C06B8.7, C08F1.6, C17E4.20, C35E7.5, C46C11.4, cam-1, cbp-1, cdc-25.2, cdh-4, ced-11, ceh-36, ceh-45,
cfim-2, cfz-2, chd-3, chd-7, chdp-1, cht-1, citk-1, cnt-2, coh-1, cpt-1, crb-1, D2005.6, daf-19, daf-3, ddr-2, dex-1, dgn-1, dip-2, div-1, dlg-1, dpy-21, dpy-28, ebax-1, ebp-1, efn-4,
egl-27, egl-46, emb-5, epg-2, epg-7, eya-1, F08G2.7, F12F6.1, F16B12.6, F28H6.4, F29G9.1, F33E2.5, F36H5.10, F37B4.10, F44F1.6, F46H5.4, F47G4.4, F53B3.5, F54C8.6, fbxb-114, fbxb-61, fbxb-88, fbxc-40, fkh-7, fzr-1,
gck-4, gei-4, gid-1, gip-1, git-1, gogo-1, H28G03.2, ham-1, hbl-1, hlh-2, hmg-1.2, igcm-2, igcm-3, igcm-4, inso-1, inx-3, islo-1, K01A2.3, K04F10.7, K09F5.6, K10C3.4, K11G12.6, lbp-1, ldb-1, let-526,
lin-17, lin-28, lin-66, lrch-1, lron-11, M116.1, mab-20, magi-1, mbk-1, mcm-7, mec-8, mig-38, mtm-3, myrf-2, ncam-1, nhr-46, nrde-3, nsy-1, nurf-1, ogt-1, pat-3, pax-3, pdi-6, pha-4, pis-1,
pkn-1, plx-2, pqn-15, pqn-65, R09E10.5, ret-1, rga-9, rig-1, sax-3, scd-1, scpl-3, sdc-1, sdn-1, sdz-25, sea-2, set-16, sli-1, sma-9, sop-2, sor-1, spc-1, spr-4, src-1, stau-1, sto-1,
sup-26, sur-2, swan-1, T02G6.10, T04F8.9, T05D4.2, T09B4.5, T12G3.2, T24C4.2, T25E12.6, T26C12.3, tam-1, ten-1, tlf-1, tlk-1, toe-4, ttx-1, ttyh-1, unc-34, unc-37, unc-40, unc-51, unc-84, utx-1, vab-1,
vab-15, vab-3, vab-7, vav-1, W03B1.1, W03G11.4, W04A8.4, W05H12.2, wnk-1, xpo-1, Y39G10AR.11, Y41D4A.3, Y43F8C.3, Y46G5A.7, Y67H2A.10, Y71F9AL.7, Y75B8A.6, Y77E11A.7, zeel-1, zen-4, zfp-1, ZK1053.4, ZK154.5, ztf-11, ztf-6
